Organism: Rattus norvegicus
Source: miEAA, miRBase Seed family mature

microRNAs (1):
- rno-miR-207

microRNA set: UUCUCCU
